Organism: Homo sapiens
Source: Harmonizome

## PMC2678718__F1
Conversion of subendothelial macrophages into cholesterol-laden foam cells is believed to constitute the foundation of the atherosclerotic lesion (Pathway Figure Optical Character Recognition, )
Genes: CD68, CXCL16, FYN, LYN, MARCO

## PMC199181__F2
Proposed mechanisms of NFKB activation in HIV-1-infected cells (Pathway Figure Optical Character Recognition, )
Genes: CD4, FADD, TRAF2

## PMC2907214__F1
F igure 1.– (Pathway Figure Optical Character Recognition, )
Genes: F10, F11, F9

## PMC2949659__F1
Tamoxifen metabolic pathway (Pathway Figure Optical Character Recognition, )
Genes: CYP2B6, CYP2C19, CYP2D6, CYP3A4, CYP3A5

## PMC2903791__F11
Cell signaling model for the regulation of glucose metabolism in hepatocytes by taurocholate (Pathway Figure Optical Character Recognition, )
Genes: EGFR, IRS1, PDK1, SRC

## PMC1618798__F2
Intrinsic apoptotic signaling pathway (Pathway Figure Optical Character Recognition, )
Genes: BAX, BID, PROC

## PMC3085438__F5
Working model for the role of CCN6 in breast cancer invasion (Pathway Figure Optical Character Recognition, )
Genes: IGF1, IGF1R, IRS1, ZEB1

## PMC2888641__F1
Targeting Hedgehog - a Cancer Stem Cell Pathway (Pathway Figure Optical Character Recognition, )
Genes: GLI1, GLI3, PTCH1, SMO

## PMC3205852__F10
Schematic illustrating the potential role of integrin B3 (ITGB3) in ROS-induced migration and invasion of colorectal cancer cells (Pathway Figure Optical Character Recognition, )
Genes: GRB2, SOD1, SRC, STMN1

## PMC1618798__F3
Extrinsic apoptotic signaling pathway (Pathway Figure Optical Character Recognition, )
Genes: BID, FADD, FAS, TNF

## PMC2808458__F2
Toll-like receptor signaling in cell proliferation and survival (Pathway Figure Optical Character Recognition, )
Genes: IL10, IRF7, MTOR, MYD88

## PMC2674579__F1
GST-MDA-7 causes PERK-dependent vacuolization and JNK pathway activation in transformed cells that leads to cell death (Pathway Figure Optical Character Recognition, )
Genes: BAD, BAX, BID

## PMC2757940__F2
Major components of FGF and HH signaling pathways (Pathway Figure Optical Character Recognition, )
Genes: FRS2, GLI1, GRB2, SMO, SUFU

## PMC3034644__F2
Self-regulation in Xenopus dorsal-ventral patterning.The pathway consists of a network of BMP-interacting proteins (Pathway Figure Optical Character Recognition, )
Genes: BMP2, BMP4, BMP7

## PMC1195384__F2
Folate pathway in Plasmodium falciparum and the proposed mode of action of the diaminopteridines, analogs of folate precursors (Pathway Figure Optical Character Recognition, )
Genes: DAP, DHFR, DHPS, FPGS

## PMC2670002__F7
Pathway in colorectal cancer (CRC) progression from normal colon to late-stage cancer (Pathway Figure Optical Character Recognition, )
Genes: EPHA1, EPHA2, EPHB1, EPHB2, EPHB4

## PMC3219052__F1
SRC-3Δ4 isoform acts a signaling adaptor for EGF-dependent cancer cell migration and invasion (Pathway Figure Optical Character Recognition, )
Genes: EGF, EGFR, GRB2, NCK1, PAK1

## PMC2063536__F7
ES cell-based model describing the ontogeny of NSCs (Pathway Figure Optical Character Recognition, )
Genes: APAF1, FGF2, LIF

## PMC2576563__F7
Tight regulation of MUC5AC mucin induction by pneumolysin via PAK4-JNK and MKP1 signaling pathways (Pathway Figure Optical Character Recognition, )
Genes: MUC5AC, MYD88, PAK4, TLR4, TRAF6

## PMC3124359__F1
Estrogenic effects on gp130 signaling (Pathway Figure Optical Character Recognition, )
Genes: BDNF, JAK2, LIF, OSM, STAT3

## PMC2865925__F5
F igure 5.– (Pathway Figure Optical Character Recognition, )
Genes: CDS1, DMC1, MUS81, RAD51

## PMC3060778__F4
Comparative and demographic analysis of orangutan genomes (Pathway Figure Optical Character Recognition, )
Genes: A4GALT, B4GALT6, GAL3ST1, HEXB, NEU3, ST8SIA6

## PMC2324124__F1
The core Notch signalling pathway (Pathway Figure Optical Character Recognition, )
Genes: ADAM17, HES1, HEY1

## PMC2974943__F2
Intracellular signaling pathway within cranial neural crest cells mediated by endothelin-1 (Edn1) (Pathway Figure Optical Character Recognition, )
Genes: ECE1, ECE2, EDN1, FURIN

## PMC3064222__F9
Proposed signal transduction pathways in NG following receptor activation with leptin and CCK-8 (Pathway Figure Optical Character Recognition, )
Genes: ATF1, C3, CCKAR, JAK2, STAT3

## PMC309045__F1
CRP-dependent (A) and CcpA-dependent (B) carbon catabolite repression pathways and the Ntr regulatory pathway (C) (Pathway Figure Optical Character Recognition, )
Genes: CRP, HP, HPR

## PMC321455__F9
A model depicting the relationship between the p19Arf-p53 tumor suppressor pathway and the Rho GTPase signaling module in the regulation of cell proliferation and transformation (Pathway Figure Optical Character Recognition, )
Genes: CDC42, PI3, RHOA

## PMC2805399__F8
A proposed working model of the complex Sertoli cell-germ cell interaction describing the mechanism by which Sertoli cells trigger germ cell apoptosis following MEHP-induced Sertoli cell injury (Pathway Figure Optical Character Recognition, )
Genes: FAS, MMP2, NFKB1, SP1, TIMP2

## PMC3057653__F1
Schematic diagram illustrating an overview of cellular injury and inflammatory-mediated steps in development of leiomyoma as compared with uterine scar formation caused by mechanical injury (i.e., myomectomy and cesarean delivery) (Pathway Figure Optical Character Recognition, )
Genes: EGF, TGFA, TNF, VTN

## PMC1173149__F10
TAp63Alpha-induced apoptosis (Pathway Figure Optical Character Recognition, )
Genes: APAF1, BAX, BCL2, CASP9


Collection: PFOCR Pathway Figure Associations 2023
